Organism: Homo sapiens
Source: ChEA3 tissue library, endocrine glands
Content: genes co-expressed with the factor in samples of this tissue

Co-expressed genes (300):
GSTO1, RPL13AP20, EMC6, RPL7AP34, RP1-40G4P.1, RP11-193H5.8, RPL15P3, MRPL53, CTD-2616J11.11, FIBP, HMGB1P1, PFDN2, RPS18P12, TIMM13, RP11-122G18.7, PTMAP5, PPIAP29, MRPL18, RPH3AL, FTLP2, AC000089.3, BTF3P2, SNU13, PSMD4, MRPL1,
PTMAP4, RPS10P2, RPSAP5, RPL3P1, LSM10, STRA13, RPL7P32, BOLL, MRPS24, C1orf122, EIF4A1P10, RPL13AP6, AC073264.10, HIGD2A, RAMACL, GCA, SMUG1, RANP6, TPI1P2, SPATA24, RP11-112J1.1, AC007318.5, CYYR1, SPACA7, RP11-324J13.1,
UBL7, TIMM8BP2, TOMM6, STOML2, MEA1, CHTF8P1, RPL4P5, RP11-69L16.5, RP11-69M1.4, PCGF6, URGCP-MRPS24, GAPDHP44, RP11-627K11.1, AP000344.4, MTCP1, KB-1683C8.1, RPL7AP4, NDUFAB1, SMIM19, RBMX2, GTF3C6, POC5, RPL7P50, RPS3AP26, HPF1,
EEF1DP1, AC004556.1, RP11-367G18.2, DYNLL1, RP11-624L12.1, SERF1B, PSMB1, LDHAP4, NDUFAF5, ARRB2, ACOT8, SLC25A1, DYNLT1, UBE2SP2, CTC-232H10.1, TRAPPC1, RP3-393P12.1, USE1, LDHAP7, SDSL, TATDN1, RPS6P25, SLC25A10, RP11-408P14.1, ABC7-42391500H16.4,
SWI5, XXYAC-YRM2136_A.2, HINT2, DNPH1, RPUSD3, UROS, MRPS18B, MRPL28, ACP1, NHP2, EEF1A1P15, RPS2P28, MAP1LC3A, ZP3, RPS19P3, EEF1A1P3, RAN, NMRK2, TRAPPC2L, LSM4, ATP5F1D, RP11-274E7.2, SMIM30, GUSBP5, MT1A,
CIDECP1, MRPL27, RPL7AP11, MMAB, MRGBP, MED10, PSMA2, COX4I1, SDHAF2, PSMA5, NUDT5, EEF1A1P28, DGCR6L, TIMM8B, MIF, PIGU, RP11-762I7.5, SNRNP27, PDCD6, EEF1B2P6, RPS4XP7, TWNK, TXNDC9, ZNHIT1, RPL7P2,
SERPINB6, MPV17, RPL7P1, EIF6, PGLS, ECH1, RP11-820K3.3, VIPAS39, RP11-391L3.5, RPSAP49, NAA10, MTND1P15, MT2A, SHISA4, TFG, RPL13AP7, TRPM1, CEP15, MPHOSPH6, RTL8A, TIMM10, CHCHD2P11, TRIM21, EIF4BP7, TMEM160,
ZC3H15, TXN, GAPDHP70, MTCO1P18, RNF7P1, MRPL43, UCHL1, NPM1P37, RP11-553N16.1, RPL10AP6, PCBD1, MT1JP, H3C9P, MRPL2, ACOT1, LSM1, NAT14, SARNP, LRTOMT, SCGB2B2, P2RY11, PRDX1P1, GTF3C5, NDUFB10, RAC2,
NDUFB4, AC006978.6, BANF1, HSPA8P5, CIB1, THEM4, PSMC1, KCNRG, ACTG1P12, PCDHGB8P, OSR1, ATP5MG, RP11-439L8.2, AIFM3, RP11-144C15.2, GAPDHP40, LDHB, RASA4CP, PIERCE2, OVCA2, MKKS, PIH1D1, CTA-963H5.5, MTND2P29, RPS16P9,
CTD-2501B8.5, ATP6V1F, FATE1, METTL5, TPM2, POTEJ, PHF7, IFI27L1, MTND4P26, PRDX3P2, NDUFB7, WIPI2, FRG1JP, APRT, CDC26, RP11-193H5.7, LRRIQ3, RP11-685B14.1, MSRB1, CLCN3P1, WDR13, HRH4, AC009961.2, NUDC, MRPL21,
SMARCE1, MTCO1P15, CTD-3214H19.4, IMP3, RPL5P1, BRK1, RP11-136I13.1, GAPDHP38, TMEM79, GAPDHP72, EEF1A1P36, PPIAP22, AC005722.4, RPL26P19, TMEM44, SNCG, MOBP, PSME1, CTC-454I21.3, RPL3P5, MYL5, CMC4, TMEM219, TOMM34, PEX39,
HMGN1P38, STAMBP, UXT, TUBA4B, PPIAL4A, SPDYE11, ST13P13, RPS19, GALT, TRPT1, AB019441.29, LRG1, MRPL23, GOLGA7, OAF, RUVBL2, RPL4P1, HSPD1P2, TMEM14B, TMEM60, RPL36AL, TXNDC17, RP11-16F15.2, HNRNPA1P26, MTFP1

Transcription factor: GTF3A (general transcription factor IIIA)
